Organism: Homo sapiens
Source: DisGeNET, all sources
Class: Neoplastic Process

Score below 0.1, mostly text-mined (31):
ERBB2 TP53 PTGS2 APC BCL2 BRAF CTNNB1 EGFR EPHB2 GRB7 HRAS HSPB1 HSPB2 KRAS MGMT MT-CO2 SLC67A1 MAPK1 MAP2K7 SAFB SI VEGFA SOCS1 HSPB3 SOCS3
PDCD4 KRT20 AICDA RHBDF2 LIAT1 MTCO2P12

Disease: Primary adenocarcinoma of lower third of esophagus due to Barrett esophagus
UMLS: C4283978
